# cyclic nucleotide transport

Organism: Homo sapiens
Source: Gene Ontology annotations
Aspect: biological process
Evidence codes: IEA electronic annotation; IMP mutant phenotype

The directed movement of a cyclic nucleotide, any nucleotide in which phosphate group is in diester linkage to two positions on the sugar residue, into, out of or within a cell.

Genes annotated directly (1):
- ABCC1 (ATP binding cassette subfamily C member 1 (ABCC1 blood group)): involved in, IMP PMID:36070769; IEA

Further genes annotated to more specific terms (9):
ABCC4, ABCC5, LRRC8A, LRRC8B, LRRC8C, LRRC8E, SHOC2, SLC19A1, SLC46A2

Identifier: GO:0070729
Parent terms: is a nucleotide transport
Child terms with annotated genes: cAMP transport (2); cGMP transport (1); cyclic-GMP-AMP transmembrane import across plasma membrane (7)
